Organism: Homo sapiens
Source: Harmonizome dataset HPO Gene-Disease Associations
Set type: phenotype
Association: gene-phenotype associations by mapping disease genes to disease phenotypes
Measurement: association by data aggregation

Genes (1):
- SLC37A4 (solute carrier family 37 member 4)

Set: spider hemangioma
A form of telangiectasis characterized by a central elevated red dot the size of a pinhead, representing an arteriole, with numerous small blood vessels that radiate out thereby resembling the legs of a spider. Characteristically, compression of the central arteriole causes the entire lesion to blanch, and the lesion quickly refills once the compression is released. (Human Phenotype Ontology, HP_0012522)
Link: http://compbio.charite.de/hpoweb/showterm?id=HP:0012522
